Organism: Escherichia coli K-12
Source: iModulonDB, PRECISE 278
Method: independent component analysis of RNA-seq profiles; genes with weights of opposite sign move in opposite directions

Genes (4):
- gcvT (aminomethyltransferase): weight +0.303
- gcvH (glycine cleavage system H protein): weight +0.291
- gcvP (glycine decarboxylase): weight +0.268
- ygfF (putative oxidoreductase YgfF): weight +0.146

iModulon: GcvA
Regulator: GcvA
Function: Glycine cleavage system
Category: Miscellaneous Metabolism
